glucosamine kinase activity
Aspergillus nidulans FGSC A4, Gene Ontology annotations

Catalysis of the reaction: ATP + D-glucosamine = ADP + D-glucosamine 6-phosphate + H+.

Identifier: GO:0047931
Parent terms: is a kinase activity; is a phosphotransferase activity, alcohol group as acceptor
Aspect: molecular function
Evidence codes: IBA biological aspect of ancestor

Genes annotated directly (1):
- ANIA_11050 (uncharacterized protein): enables, IBA
